MP:0004789 increased bile salt level
Mus musculus, Enrichr library MGI Mammalian Phenotype 2017

Set type: genes associated with a phenotype

Genes (12):
Slc13a1, Ift88, Sik3, Mir122, Pon3, Pcsk9, Abcb11, Gcgr, Stard10, Abcb4, Fabp6, Nr0b2
